Organism: Homo sapiens
Source: Harmonizome dataset GO Cellular Component Annotations 2023
Set type: cellular component
Association: gene-cellular component associations from curated gene annotations
Measurement: association by literature curation

Genes (22):
HLA-DRB3, HLA-E, CD74, HLA-DQA1, GNAO1, HLA-DOA, B2M, HLA-DQA2, HLA-C, HLA-DRB1, HLA-DMA, HLA-DQB2, HLA-DOB, HLA-A, HLA-B, HFE, HLA-DRB4, HLA-F, HLA-DRA, HLA-DPA1, HLA-DMB, HLA-DRB5

Set: MHC protein complex
A transmembrane protein complex composed of an MHC alpha chain and, in most cases, either an MHC class II beta chain or an invariant beta2-microglobin chain, and with or without a bound peptide, lipid, or polysaccharide antigen. (Gene Ontology, GO_0042611)
Link: http://amigo.geneontology.org/amigo/term/GO:0042611
